# 16750530

Organism: Gallus gallus
Source: miEAA, miRBase Pubmed precursor

microRNAs (21):
gga-mir-140, gga-mir-30b, gga-mir-30c-1, gga-mir-126, gga-mir-757, gga-mir-21, gga-mir-15a, gga-mir-122-2, gga-mir-456, gga-mir-199-1, gga-mir-451, gga-mir-30e, gga-mir-142, gga-mir-122-1, gga-mir-199-2, gga-mir-144, gga-mir-146b, gga-mir-30c-2, gga-mir-460a, gga-mir-128-1, gga-mir-128-2
